Factor: BRD9 (bromodomain containing 9)
Organism: Homo sapiens
Source: GTRD 20.06 (part 4 of 8)
Method: at least one ChIP-seq meta-cluster of the factor in the promoter, -1000 to +100 bp from the transcription start site

Bound genes, continued:
AL157413.1, ENSG00000268173, ENSG00000272172, AC073288.2, LINC02851, C1R, MAPKAP1, ZNF236, HYAL3, THNSL1, AC110285.2, HLA-C, RNU6-316P, RPS4Y1, ZNF45, GPRASP1, MIR1249, PSMD7, ZNF28, EVL, FN3K, COX18, EFCAB6-DT, C17orf114, RN7SKP190,
TMEM212, CALCA, ENSG00000260375, C1orf53, MIR570, SLC38A5, CLDND2, POGLUT2, ENSG00000258048, BHLHE22-AS1, AP001160.2, LOC124903629, TRIM46, RPL31P15, SIPA1L1, GID4, PANK2, LIPT2-AS1, LINC01016, ITGA2, SOS2, CLASP1, FZR1, ZC3HC1, BCRP8,
PWWP2B, NDNF, AC022113.1, IRX4-DT, TCEAL9, PIP5K1C, METTL4, ENSG00000277782, RPL4, ENSG00000272865, SH2D4A, TROAP, PWWP2A, ENSG00000250508, CLIC6, HTD2, ENSG00000244642, IDUA, FASTKD1, SNAI2, FLYWCH2, WDR76, USP24, ENSG00000206549, PCDH7,
PLEKHB1, SNORD116-17, AC026316.2, JPH3, LOC105378482, TMEM82, ENSG00000248996, IL10RA, ZKSCAN5, C1orf220, D2HGDH, MAK16, MS4A4A, AP2A1, CD101, ESRRA, AGR2, SNORD74B, RNA5SP44, CORO2B, FOXP1, ATL3, MIB1, STK40, ENSG00000215105,
PROSER3, RTN4, NAP1L1, TACC3, UBE4A, AL499627.1, MIR548H3, MTO1, PCGEM1, CAPZA1, RNFT1-DT, ENSG00000228288, LRRC41, PPP1R3B, SHBG, KCNC3, NCAM2, CD99P1, CDCP1, ENSG00000280104, KLHL29, IL1RN, ENSG00000264138, ENSG00000279673, RNU7-194P,
PALM3, HECW2-AS1, FFAR2, CARMIL1, FOSL2-AS1, IDH2, ALPP, RALGPS1, STEAP3, CPEB1, ENSG00000230565, SH3TC1, NME2, B2M, KRTAP10-5, MYL12A, RNA5SP323, LGR4, HOXB-AS1, DRC4, AC022164.1, MOB3C, NOMO1, AC123595.1, CNTN1,
CC2D2B, DVL3, LIF-AS1, DRAP1, NANS, DOK7, KRTAP4-2, RPL5P11, PDLIM7, ZNF561-AS1, ENSG00000268823, MIR429, TOGARAM1, ENSG00000271784, PIRAT1, SOX11, LILRA1, MT-CO2, PEF1, EMC6, LOC124900311, MIR4421, ENSG00000236352, SHISA4, TUBGCP6,
UBR5, CCND3P2, ENSG00000226472, ENSG00000266824, DLL3, PELI3, ZFTRAF1, AC027117.1, NDC1, AC015802.4, UTP3, RANBP3, GPR63, MIR30A, CLCF1, GLB1L3, NBPF25P, TAP2, ZNF337-AS1, CCDC117, VPS41, IP6K2, MFN1, AC025048.1, POFUT1,
TMTC1, DCXR-DT, PSMA4, LINC00607, LOC105369558, ENSG00000223509, C1orf159, TASL, CEP128, ENSG00000248101, ARHGEF4, KDM5C, ENSG00000272162, EFCAB6, ATP5MC1, RNA5SP158, ENSG00000255507, ENSG00000261349, ALDH1B1, TFE3, CLEC16A, FAM89B, COL6A2, ENSG00000259725, SCN1B,
SNIP1, FOXD1, ADCY1, PMP22, MMRN1, SCAF11, MINPP1, IL11, IGF2BP2, ENSG00000257341, LOC100505782, DSEL-AS1, AC243967.3, JDP2, UTP25, SLC2A13, LRRC36, APBB2, HACL2, MS4A14, SLITRK6, COX11, DNMBP, RFX7, SQLE,
AL357172.1, SLC25A20, HOXA10, ENPEP, LOC101929609, INPP5E, SPACA6-AS1, COX7C, QTMAN, ENSG00000229140, TJAP1, OCLN, LRRC37A17P, VSTM2A, PDSS1, PDGFB, PSIP1, SNORD115-40, RHOB, SNORD116-10, PRDM16-DT, NMRK1, CDK19, RFFL, AKAP10,
ENSG00000255465, TRAIP, HSP90AB3P, NF2, MIR7153, ENSG00000272933, FXR2, PINX1, AC083843.2, SLC66A2, AC006148.1, ACTN1-DT, MPPE1, ENSG00000283143, MAGI2-AS3, ENSG00000216519, HMGA1, LOC284788, ZNF546, OSTF1, NME3, MYL9, ANKRD13A, TRAF3IP3, SPC24,
MIR181A2HG, JCAD, ADCY3, HCFC1, ENSG00000224366, DNAH2, HLX-AS1, C11orf97, PRSS57, ENSG00000253477, ENSG00000263212, AC006974.1, GOT1-DT, HARS1, AJ003147.1, ADAMTS10, KCTD13, CNTN5, LNX1, EIF4E3, PRRX2, C1QTNF1, AL139099.4, FAM21EP, HMGN1,
GRK3-AS1, MIR4669, MIR548AQ, LRRN1, SVIP, Z82214.1, LINC02963, SLC25A38, LINC01990, ENSG00000273658, TM4SF19-AS1, GUCY1A1, STMN1, PHF19, CA5BP1, SAP18, XAB2, COQ5, CSF1, PTPN12, ENSG00000281010, SNHG21, BMAL1, SOCS3, MAP1LC3B2,
SRSF8, MT-TE, LOC105372061, RPL6, NUTF2, LMNB2, PHOSPHO1, ENSG00000249345, TCEAL1, STPG1, CNIH2, POLR2J2, TMEM63C, ENSG00000230459, TENT5C-DT, ZNF30, PALS1, INHBA, UBE2V2, PCDHGB1, ZNF829, AC103808.3, DIS3L2, KIF1C, ABCA11P,
COPRS, CARTPT, PLA2R1, ENSG00000230641, CYBA, G0S2, CETN3-AS1, KCNQ3, ARHGDIB, ENSG00000279584, MAN2A2, ENSG00000258256, TERF2, CPSF1, CDH18, MAP9, CDC6, SLC35E1, LMAN1, BTG3, RSAD1, KCTD18, LTO1, SNORD37, TCAF1,
C19orf53, CITED2, LILRA4, LINC02328, YPEL5, SAMD12, SUN2, MCTP2, ADAM28, IL15RA, AL080276.2, MYO5B, TCP11L2, ACOX2, SPACA6, PRP4K, ENSG00000226419, MACROD2, C11orf24, TRPC7, XKR8, SFXN2, SF3B5, CLIC3, CARS1,
AF124730.1, TMEM245, HSPB8, ENSG00000229582, ENSG00000204860, POLR1HASP, MTND2P9, PPP1R27, AL445307.1, BLOC1S6, ZNF691-DT, AL353651.1, STRA6, RTBDN, KPNB1-DT, ADGRB1, AC136475.5, PTCH1, WDR54, MAP2K6, LINC01431, CNOT1, ENSG00000223558, TEX55, TRRAP,
PSMB6, HUWE1, ONECUT3, ECHDC1, ENSG00000254442, ZG16B, SEC16A, ULK3, SIGLECL1, PCID2, ARL6, SHANK1, TGFA, SF1, ENSG00000233491, SLC45A4-AS1, ENSG00000274396, ENSG00000203804, AGPAT1, AL136172.1, ENSG00000279450, ENSG00000280186, PLPBP, RNA5SP393, NT5C3B,
RAC1, DSP, CPTP, LINC01273, MED28, CES1, ENSG00000271581, AL162390.1, SUPT16H, XRN2, ENSG00000270804, MIR6720, ZNF354A, RMP24, TRAK2, PSAP, PKNOX2, CCDC88C, TRBV14, SH3KBP1, BNC2-AS1, ENSG00000226659, RRS1-DT, ARRDC1-AS1, AC005324.5,
PHACTR2, HECA, COMMD7, ALPK1, BUB1, ACOT8, INSR, ENSG00000228589, EPHB4, ACADS, RAB3GAP2, FBXO3, LINC03014, ENSG00000247699, NUCLEOLIN, CLTA, XPO1, NEDD4L, SEC11A, ZNF516-DT, RAP1A, PIP5K1B, NDFIP2, SMIM13, ENSG00000225302,
PRPF6, PBX2, AC004895.1, ZFP37, ENSG00000230024, MAU2, LMBR1L, MMEL1, CCDC18, LRRC49, ETV1, AC010997.3, STK3, TPH2, RAB20, PAXBP1, RNA5SP283, FLJ16779, LHX3, ARHGAP31, NPHP4, COX6CP5, SPATS2L, ENSG00000272888, CFAP57,
RNF14, PAK1, GPR146, TMEM120A, HOOK3, LOC124904642, ENSG00000258230, SLC30A3, TBC1D28, BRAT1, ZNF107, FSAF1, LINC02078, HSPA6, SEC22A, PEX1, UBE2Q2, MRPS16, OSR2, ENSG00000280671, GCOM1, CD70, ENSG00000237453, MIR138-2, SPDYC,
AP5M1, SULT2B1, ATP6V0A2, AC025437.4, NDUFS6, GNL3, DIAPH1-AS1, ENSG00000145391, ACAP2, NOL11, EPS15-AS1, IGSF11, ENSG00000267952, MRFAP1, PDLIM2, PLEKHO1, TBC1D5, KRT18, ABCB7, CNTD1, PACRGL, MTMR9, IRF2-DT, FRMPD4, CCNDBP1,
NUDT18, DACH1, EOLA2, TMEM33, ZBTB46, JSRP1, DDX3P2, ENSG00000283663, NUP205, TDRKH, MRPL28, BLOC1S5, GGT5, TTLL11, TMEM185B, AC026124.2, TRAJ4, ENSG00000173366, ENSG00000186854, NFIA, RBFA, PROM2, TRIP4, ENSG00000254929, AC016745.2,
ZNF264, TIMM23, SEPTIN9, AC126773.6, MYO3B, OLA1, GFOD3P, BBS5, LYPD6B, AGPS-DT, SS18L1, OXSM, ZNF217, LINC00989, C11orf21, MCM8-AS1, AC092611.2, IGFBP6, MED21, ZNF610, DSG1-AS1, PPM1A, HSPA1A, CAST, SYNDIG1L,
TANGO6, SLC12A7, ELF1, AC078929.1, NDUFAF8, KIF26B, RPL26L1-AS1, PIGH, AP000786.1, SNTG2, SNX30, KDM2B, ENSG00000280190, COPA, OTX1, SBNO2, ELMOD3, RNF168, ENSG00000273184, C1GALT1C1, LINC01978, INSIG1-DT, STX17, SEM1, ACYP1,
LOC105369908, ENSG00000251583, CCDC66, SYF2, TLR10, FAP, AC087242.1, PCDHB2, AC012055.1, COL6A4P1, AC084125.1, PAPSS2, UGP2, MLPH, PON3, SPAG4, NALCN, ANP32AP1, AP4B1, ENSG00000279348, TSTD1, ZNF799, ZNF749, PARP4, FZD9,
AC010618.2, TTC9C, ELP1, BEX3, PIK3AP1, LILRA2, GMPPB, ZNF239, PEAR1, LTBR, L3MBTL4, AC011468.5, ENSG00000258941, ZNF674, RPN2, PLS3, HEATR1, VCPKMT, ENSG00000231369, ARL6IP5, AP000941.1, B3GALNT2, TMEM9, RHOJ, AC008703.1,
VCL, AC096920.1, SCDAL, UBE2Q2P7, CALHM2, CD40, SUV39H1, EIF5, ENSG00000267120, CATSPERG, GUF1, ENSG00000279048, ENSG00000242073, KLHL5, AL139807.1, ARRDC3, WDR83, KIF1B, SCRIB, NQO1, TESK2, ITPKB, PURA, ANGPT2, ENSG00000230157,
ZNRF3-AS1, RN7SL160P, CIAO2B, NIPAL3, SMAD3, KBTBD7, RPS15A, ATE1, CCDC137, PPP1CA, HGD, LINC02742, GIN1, AC067817.1, CDH24, CDON, SRP72P1, MIA3, LINC03015, AL160408.2, MX2, DYNC1LI2, ADGRB3, IGFL4, GTF2A1-AS1,
TAGLN2, TMEM18-DT, MBD3L1, SVOP, DYNC2H1, AC055811.3, TPM4, LOC101060035, EML5, AC106795.3, AC009127.1, PPP4R2, NHERF1, MIATNB, ICAM2, CDKN1B, MXD4, SRC, NLN, CEMIP, SIRT5, MIR8079, PSMA8, PARP16, EWSR1,
TMEM30A-DT, AC105450.1, AC090617.1, ATP8A2, ENSG00000277188, POLR2F-AS1, IFT70A, TMEM252-DT, BEX4, C1QL4, CRACD, ACOT7, AC026458.2, PLAC8, PHACTR1, ENSG00000257052, ENSG00000230551, DRG1, ADAMTS18, LMNTD2, EML4, SCARNA17, TSG101, C2CD4D, AC017002.1,
MSI1, KDSR-DT, STRIP1, CFAP91, CC2D2A, RDH10-AS1, ATAD2B, ENSG00000279925, NR1H2, RPP38, SAMM50, UPF3A, TAF4B, ASIC3, TRAJ10, RAB21, ALG5, ZMAT5, HYPK, SYT17, AKAP6, GOLPH3, BNIP3P45, AC058791.1, MUC1,
AL135934.1, SNORD38B, LINC02875, SEMA6B, H6PD, ELP3, AC044849.1, MTND4P2, REXO2, ENSG00000253552, SCAMP5, ATP5MG, MAGEA4, ZNF497, ENSG00000235361, DNLZ, E4F1, NSUN4, RNU6-948P, ARIH1, LOC100419293, SNORA70J, GPR158, ENSG00000228044, RTTN,
PSMC4, AKR1B1, ENSG00000262097, ENSG00000229276, KLHDC4, PLD4, PRKD3-DT, TMEM109, PTPN22, GSTM1, PTPRO, JUP, ENSG00000276530, HDGFL3, ENSG00000281039, SMIM19, CEP104, RCL1, AC009166.1, SECTM1, AC008522.1, ENSG00000214265, SNRPE, SLC48A1, ENSG00000280607,
PEX5L, SFXN5, ENSG00000249996, PGM5P3-AS1, RHOT1, CYP11A1, ENSG00000140650, AMIGO1, QARS1, MT-TT, AC114956.3, ENSG00000259228, CDKN2A, AL354811.1, HEXA-AS1, PTBP1, AC005921.2, NEMP2, CNOT3, RHOBTB3, ADGRA3P1, VPS35, TMEM242, ERG28, PPP1R11,
C5orf24, LINC01500, LHX6, ZNF888, ENSG00000225979, CASC18, DNAH7, SLA2, MATR3, ZNF138, SVBP, FAF1, AFG3L1P, ATP11A, RN7SK, SERP1, SPART-AS1, SMG9, ENSG00000186448, DGAT1, CHRDL1, HDX, ENSG00000262583, IDS, TEP1,
LASP1, CDIPT, GPC1, AC091153.4, RAPH1, MIR548AT, ENSG00000260403, MIR3143, BOC, TMEM200A, AC019257.2, AL590787.1, IGFBP5, MIR548XHG, ENSG00000272822, LY6K, CMC2, C9orf50, SCARNA8, CA14, CCT7, POLR1E, SDHD, MIR199A2, WNT10B,
FBXO16, TRAJ57, TRAPPC3, RNU6-527P, LRRC46, LIX1L, RERGL, ANKRD37, AL133372.2, ZNF473, ZBTB18, MT-ND5, ENSG00000217825, BTBD1, PLCXD1, ELOC, UBR2, BRD9, RAB3C, FLRT2-AS1, ENSG00000275198, VWDE, CCNO-DT, ENSG00000224079, KCTD10,
C2CD2L, HEXIM1, EPM2A, VPS37C, Z99289.3, DNAJA3, ZNF474, ASGR1, POLR2E, MFAP1, LOC124901582, DIS3, ENSG00000279253, ENSG00000226968, LINC00229, EPRS1, CHAC1, RMND1, CILP, ENSG00000235701, AC095057.2, C17orf58, ENSG00000187534, FIGNL2-DT, OLFML2B,
ENSG00000244879, AL035420.3, CEACAM19, DYNC1LI2-DT, PIK3CB, TRIM69, AL133342.1, DRC10, CYP2T1P, TMEM50A, MYLK3, LINC00589, ENSG00000268938, NOS1AP, BSDC1, EIF1P4, ENSG00000283269, AP1S2, AC012306.2, PRO1804, PDCD1LG2, SLC2A4RG, AC138466.1, PIR, ZNF3,
AL158152.2, GLRX, FUCA2, GS1-24F4.2, LINC02280, PNRC1, GFOD1, ENSG00000262879, OR10J6P, KBTBD3, TXNDC16, FBXO4, RDUR, LRCH4, ALG9, MORF4L2, THAP4, U47924.2, PARD3, SNORD45C, EPDR1, TOM1, TCEANC2, AC068205.1, IL21R,
TRPM8, ZNF292, RANBP3-DT, MFN2, ENSG00000276991, ADM, HDAC8, LOC124900473, ICAM4-AS1, IL5RA, PIGS, ATM, AC080129.1, MIR1293, LOC102724594, MISFA, AC093904.1, CDK15, LINC01876, ENSG00000233937, CCDC169, RN7SKP49, CAND1, AC091564.6, ENSG00000279753,
FBXO34-AS1, TRPM6, ILRUN, PLLP, VDR, MELTF, ENSG00000248993, ASB7, DCAF8, NR5A2, ENSG00000237268, FBXL15, STRAP, MED28-DT, ENSG00000272086, POMGNT2, PPM1G, ENSG00000282682, ENSG00000240132, SNHG26, PTTG1IP, ANKAR, ENSG00000274874, ZNF483, PLEKHG1,
AL390866.1, ZNF592, ZNF839, LINC00665, ZNF492, MGLL, ZNF525, ADRA1B, ATCAY, ENSG00000275630, KTI12, DRC8, SNORA63, LOC101928053, AC020891.1, ENSG00000255992, TMEM129, TYMS, LINC01890, CYTH1, CATSPER1, ATG2A, SNORD15B, MIR4733, GFAP,
FAM216A, CAAP1, TNKS, LOC124908064, LINC02009, RWDD3, MAP3K6, SLC16A9, FBXL8, BMPR2, KIAA0825, ENSG00000235408, CFAP65, SYVN1, CCDC38, LYAR, LOC124902769, LCORL, ZNF624, ENSG00000237980, ENSG00000254010, CSNK1E, USP20, CD302, PARS2,
TIMM8B, ENSG00000215006, ENSG00000225806, ITPRIP, LINC01964, ZNF410, TGOLN2, OXCT1, UBE3D, PLCE1-AS2, PRPF38B, SRGAP2, MRPS31P5, ANKRD17-DT, SEPTIN7P13, ENSG00000197912, PRH1-PRR4, GCFC2, RNU4-41P, AC104823.1, MRPL19, TBILA, EGLN3, EZH1, AMH,
AKAP1, CHKB, LOX, DPY19L2, C1orf21-DT, CAV1, LIG4, SHOC1, PLCB2, NRG1, IFT52, SLC25A16, SECISBP2, GYG1, ACOD1, NXPH3, SLC25A17, CFAP144, ITFG2, TMEM254, ZGRF1, ZFYVE27, AGA, CHRNB1, ENSG00000213976,
ENSG00000256594, ZNF574, LOC100507053, PRRT3, AC087289.2, GTF2F1, MRPL4, SRSF9, C9orf40, PLXDC1, CXXC1, BANK1, ARAP3, LINC00539, PLAC9P1, BCL7B, RASSF6, ZNF791, IRS4, HAL, AC109322.1, SYNJ2, KYAT1, NIPSNAP1, PCDH9,
DBI, CARD8-AS1, RNVU1-18, RBPMS2, DPYSL2, MIR4449, ENSG00000251215, ABHD3, ZNF2, ENSG00000269749, BCL2L11, FAM131B, ARHGAP6, EDRF1-DT, HSF1, OXNAD1, ENSG00000270024, SLTM, MAFB, C6orf120, UBE2Q2P6, MARF1, ENSG00000272679, MGRN1, KCNK5,
DAPK2, ANXA13, TBC1D22B, ZFHX4-AS1, SIAE, KIF6, LOC102724135, FAU, ENSG00000237863, AC005736.2, CCL4, PI4K2A, WDR5B-DT, ENSG00000267751, APRT, ERI2, BNIP1, SELENOF, NBPF19, POLR2G, IGF2BP1, ENSG00000234784, SNORA20, ZCWPW2, C1orf21,
TUBB4B, ENSG00000262001, MRPS15, MPDZ, TFCP2L1, ENSG00000225940, SMIM24, LGALS9C, NOP53-AS1, MIR4503, DIO3, TCEAL8, ZSCAN21, ENSG00000259347, LINC01010, NPHP1, HMGCL, NEDD9, PTPRK, OSR1, HSP90B1, LCP1, AC020922.4, RABL2B, AC037486.1,
AL023806.1, MMS22L, SECISBP2L, RAG2, CZIB-DT, ATG4B, ZNF25, UTP11, MYH9-DT, CBLL1, NSMCE3, SLCO2B1, RPL23AP61, MAP2K1, LOC124904048, TNFAIP3, ENSG00000244361, GATAD2B, SLC25A36, ING4, ZNF391, TTC39C-AS1, FKTN, ENSG00000175779, SH3BP5L,
XKR9, PAXIP1-DT, EPC2, MIR7977, CREB3L4, XPOTP1, SPATA24, C1QTNF1-AS1, WASF2, ZNF625, SSC4D, AC118658.1, NUF2, PROSER2, ENSG00000276718, UBE2D3, PABPC1L, SSH3, ENSG00000279394, MORN5, COIL, ENSG00000181135, SLX4IP, SEPTIN7P1, AEN,
ZNF318, SLC16A3, AC010632.2, NUDT17, AC127459.1, MRGPRG-AS1, AC015726.1, AC008164.1, LACTB2-AS1, SYDE1, ENSG00000279300, KCNJ4, PKHD1, DCLRE1C, VCF1, RHOV, CASZ1, AC131934.1, PPP3CB, ATG5, CYP46A1, PLXNA2, HMMR, RAD21L1, UBE2R2,
IL7R, CCDC88B, NCK2, ROBO1, PCDHB1-AS1, PRTFDC1, KIAA1191, AC007100.1, CFAP68, ENSG00000251079, RANBP1, THUMPD1, USP51, PDE11A, CPEB2-DT, ENSG00000151067, LINC01825, MPZ, ORC5, OR2A14, RNA5SP151, COX4I1, CCDC78, PAX7, SFT2D2,
MIR6891, ENSG00000249679, COG2, TCFL5, ILF3-DT, DHX30, ZDHHC1, ENSG00000240429, FAM228B, ZNF408, SLC50A1, NFAM1, HOXD12, SAT1, LINC-PINT, PHRF1, ENSG00000256951, ANAPC1, LINC02684, ZDHHC14, ITGAX, PPP1R2, METTL9, ENSG00000255723, FOXJ1,
DENND2C, ALG12, C5orf47, SCAI, HERPUD2-AS1, AC092720.1, MARK4, KIDINS220, PTPRQ, CEP152, ENSG00000256632, PDGFRB, OR7E14P, ARL14, AC006159.2, AP003476.1, MICU2, NIPSNAP2, THBS3, ENSG00000226243, ENSG00000272195, GLIS2, ADGRG3, TTBK2, RNU6-31P,
STAM, METTL16, AL450468.2, RNF135, KIAA1143, AKAP12, GGT1, DSCC1, LARGE2, FCHO2, DZANK1, SLC4A5, TRIM8, AP000944.1, RSRP1, DIP2A, SNORA25, MIDN, POMZP3, TMEM105, MAP7-AS1, SLC29A1, AP001189.5, TXLNGY, MFSD6,
DBF4B, CPNE8, ENSG00000243280, COX6B1, MXD3, C4orf33, LACC1, CCR4, COLCA1, LOC389602, CELF1, SENP2, PDX1, RPTOR, ENSG00000255182, FOXK2, GNAI3, MTCO3P38, AUP1, ENSG00000257221, ENSG00000239523, JMJD7, PARP8, PTPRN, MIR3202-2,
LINC01012, LSM14A, MISP3, AL121906.1, UNC5CL, LRRC61, ADAMTS2, CTDNEP1, ADCK2, FDXACB1, TGFBRAP1, ITLN2, HLA-B, ENSG00000226604, PKMYT1, KANK3, PLEKHM3, AC048383.1, FEM1A, AC040914.1, UBE2Q2P13, SLC12A1, PHACTR3, AC017104.1, SMIM26,
AC092119.2, AC133552.5, CRKL, NR2F6, ERI3, ENSG00000253981, ENSG00000266929, ADGRG2, TRAV16, ZC2HC1C, H2BC6, ENSG00000259826, AC145285.2, SLC17A5, LOC101929494, AKIRIN1, HOXC12, CTSV, CYB561D1, ENSG00000215720, UBE2Z, MLXIPL, PDIK1L, CTNS, SUPT4H1,
ENSG00000232698, MRNIP, USF2, ENSG00000199927, ATP10A, CSDE1, AC132872.3, DOCK8, VIM-AS1, ATG9B, CACNB3, SLC1A2, CENPO, ENSG00000239445, CDC42, SNORA21, COLEC11, SULF2, NMT2, TPR, UBXN1, LSM7, ENSG00000178882, FAM86B1, AP1B1,
SNORA74C-1, ENSG00000271002, LINC01567, AC125603.1, MCFD2, ATIC, ENSG00000274817, ENSG00000260479, VPS25, ENSG00000228512, SETD5, AL512652.1, ARFGEF1, ARL17A, AC103702.1, C5AR2, BCL2L2, KRT15, CYBRD1, FZD4-DT, DMRT2, EMC1, AL024474.2, EDF1, RASAL1,
RASGRP1, LY96, SNORD53, ENSG00000224031, THRAP3, FAH, ZNF34, ENSG00000230500, AFF4-DT, AMPD2, CCNJ, AL360270.3, VASN, RNA5SP21, ILK, KCTD16, TRAV13-2, AC018926.2, SAT2, LRP1B, ENSG00000178734, PARD3B, SHROOM3, SLC6A6, NAT9,
FOXD3, HLA-K, KCTD20, AC010445.1, PCYOX1, NALT1, MED7, ACTR3C, SUCNR1, SNORA13, ENSG00000254255, KLHL2, C11orf91, DNAJC24, RNU6-369P, SLC29A3, MOCS1, MED18, ENSG00000250195, MTRFR, ABLIM1, ENSG00000260213, PTDSS1, UCHL5, AREL1,
ENSG00000267532, LOC100652758, KARS1, OSBPL5, STMN3, LMNB1-DT, SEPTIN8, LIAT1, FAM163A, KIF18B, ENSG00000234036, PGAP1, AKAP8, APLP2, CACTIN-AS1, MIR155HG, DAP-DT, PTGES2-DT, ENSG00000262587, AC135050.5, MIRLET7I, GLUD1, MLC1, CADM1, PSEN1,
AXL, AC007834.1, LAMTOR4, SUGT1-DT, TNKS2, TRUB2, PPAT, TMA7B, SRPX, RAB5IF, RPP14, SNX12, GATAD1, LINC03100, SLC37A1, ENSG00000273049, CDK13, LINC00240, CHRNA1, BAIAP2-DT, USP49, LEF1-AS1, MIR520D, SLC30A5, CCAR1,
ENSG00000254554, ENSG00000177738, MAPKAPK2, TRMT44, RAB11FIP5, MED25, IFNGR2, TTC16, AGMO, ZFP28-DT, KDM4D, NEO1, ENSG00000256943, ENSG00000245059, ANKRD13B, ENSG00000223653, CDK5RAP2, TMEM134, PCYT1A, PCDHB3, RPL36A-HNRNPH2, LMTK2, MRPL15, CHST9, COL2A1,
GSR, VTA1, AC125494.1, SIAH1, WIPF3, CHEK2, PPP4R3A, DSCAML1, MPHOSPH8, CHMP7, ENSG00000272192, AAMP, ABRACL, ADRM1, CDPF1, USP39, ENSG00000269533, AC113346.1, ENSG00000266969, ENSG00000263063, AL034397.2, PRXL2B, WWOX, ENSG00000269026, NEUROD4,
TIMM44, CCNT2, TCAIM, SGPP2, AL591222.1, TIMM10, ZFYVE16, SRRM1, IFI16, LOC100422549, DPP7, IGF2-AS, ENSG00000241990, LRRC45, CYTH2, SH2B3, ENSG00000188365, MEX3C, S100P, MIR4425, DANT2, FNDC3B, HSPA9, AC074286.1, UCK2,
AL139317.3, PLPP6, AC246785.3, ZDHHC9, ENSG00000283411, CLSPN, TAF11, IL6R, LINC00706, ARMC8, ENSG00000229204, CCDC32, ENSG00000226435, CRYZ, PTHLH, LOC101928389, TEX2, SIGLEC12, NFAT5, CTCF, FSIP1, GTF3C1, RNU6-8, ENSG00000266256, MED23,
NOP56, OTUD7A, EVI5, ENSG00000259320, AL139118.1, RNF167, RUVBL1-AS1, AC006116.7, TTC8, RNU6-883P, AL033528.2, RAET1K, DHX9, PCSK5, LRATD2, ADAM9, SERPINB9, DNMT3B, AL161640.1, PPP4R1, DDAH2, CTNNAL1, MATN2, VEGFC, RBM20,
ENSG00000259687, SPTBN1, TIRAP, SNORA17B, LOC101929698, RAET1E-AS1, ZDHHC7, SAMD9, GOLGA2P5, BCL6, AC134772.1, ENSG00000224012, ZMAT1, PDCD7, SATL1, FDXR, HDAC2, ADGRA3, LOC105372244, SHFL, CCDC51, AADACP1, GPR160, KRTAP5-AS1, TREML2,
JAM3, CIITA, PTOV1, RRAGD, STAG1, NOTCH2, RPA3, AC011445.2, EGLN1, REL-DT, RNA5SP38, ENSG00000197943, TEN1-CDK3, LDB2, ZNF426-DT, ARG2, ZRANB3, ENSG00000235013, KPNA7, HES5, OXA1L-DT, ENSG00000253698, TUBD1, NCAPD3, CD74,
YAE1-DT, ZNF765, HSPBP1, LINC01635, HS3ST1, ZNF226, NEURL1, ENSG00000176659, PTGER4, ENSG00000256221, GATM, LOC100419685, RNU7-140P, ENSG00000280352, POU2AF1, NUDT6, PGAM1P5, TSPAN13, SURF1, CASP1, ENSG00000267022, SLC25A42, ZNF566-AS1, FGF7, ARHGAP10,
MIR760, LINC01619, NFASC, AL583810.3, CTPS2, ENSG00000271609, ENSG00000280132, DUSP10, SMIM5, SAXO1, AC007463.1, ENSG00000262728, CREG2, ENSG00000232912, FXYD6-FXYD2, TMEM35B, MISO1, RIOK3, EYA1, LOC101929106, DDX23, DEPDC5, USP19, PUS1, PPP1R35,
XRCC5, UBE2D4, IQSEC3, SOX12, CSRNP3, AC005562.1, ZKSCAN3, AC005899.7, ITGB1, C16orf46, MTCP1, ENSG00000233797, PNKD, ENSG00000233858, HSBP1, MFF, AC060765.1, ODR4, LNX2, ENSG00000226964, DRD1, AC009630.2, MIR4634, ENSG00000271707, AL683887.1,
ERBB3, LRBA-AS1, ESPN, LHX2, AC106028.5, ENSG00000253605, SELL, CXCL2, AC008115.4, TRMT6, USP9X, ZBBX, RNA5SP237, HEBP2, PIN4, AC034229.3, RNU6-1310P, ENSG00000226443, ZNF169, NOVA1-DT, ENSG00000259950, CATSPERE, AL355075.3, LINC01395, ENSG00000258633,
RNVU1-2, RAVER2, FOXO4, SLC12A4, LMAN1L, SCN3A, CFH, LANCL2, TRAV36DV7, FLJ33534, TMEM131, RPP21, ACBD5, ENSG00000217372, AL355994.3, CADPS2, LEF1, CHST8, LRIG2, PARD6B, ZNF250, PRRT2, LOC117779438, ASCC1, OGFRL1,
ANKRD19P, AC069148.1, UBQLN2, ARCN1, ETNK1-DT, GNPAT, AFG2B, RPRM, PPARA, LINC02982, BPGM, USP43, UFD1-AS1, NYNRIN, AC253576.2, ACSS1, PYURF, SEZ6L, SF3B1, ABCA15P, AC008060.4, ENSG00000264187, ENSG00000259430, GOLGA1, RALGAPA1P1,
SIRT6, AC010300.1, RPN1, AC005486.1, FGF19, ZC3H12C, UBE2J1, AC006115.1, SYBU, SMIM31, PLEKHF2, RABAC1, TUBB, SNORD101, TPRXL, ENSG00000254286, LINC01159, PNPLA2, TMEM167A, AKAP11, OR52S1P, ENSG00000278041, LIMD1, AC080038.2, MIR7848,
COL4A2, SLC38A9, ENSG00000230204, GIMAP6, WDR93, AL139288.1, MIR3685, FZD4, LINGO1-AS2, CALHM3, BCORP1, LPP-AS2, PRLHR, NTN4, TNFSF13, MLLT6, SGMS2, FAM120B, AC125611.3, AC008080.3, SNX14, ZNF763, RCC2-AS1, OTUD4, CHCHD2,
NDUFA10, CCDC178, RBBP9, RAX, RNF217, WDR7, ENSG00000198106, FLNA, BMP7, ENSG00000259273, LGI2, GCC2-AS1, KLHL21, ENSG00000259235, PCDH10, BLTP1, IL7, ENSG00000274934, C2orf48, RGPD8, OXSR1, SMIM1, GAS5, LOC124904544, AC011374.1,
SAR1B, RO60, GOLGA4, ZNF969P, ENSG00000236869, MYL12B, YIPF6, AL392089.1, ENSG00000257839, ICAM3, AMN1-AS1, TRAJ54, DCAF11, AL133240.1, ENSG00000242849, PSEN2, TRMU, HES6, CARS2, ROCK2, IGFLR1, RHOBTB2-AS1, SEPTIN10, RNU6-9, USF1,
ABCB6, ZC3H4, EBLN3P, AL050403.2, CACNA1H, MUC12, ADAMTS14, ENSG00000270876, ENSG00000226781, AARSD1, ENSG00000258311, ENSG00000227398, TLE1-DT, RPL39, TMEM65, PDYN-AS1, ENSG00000255040, CYP4V2, KCNK10, CDHR2, FIZ1, KIF15, MIR345, NOTCH1, SLFN5,
PLS1, LSP1P4, LOC101927413, KCNAB2, F11R, LINC00898, CBFA2T2, ENSG00000233275, SSTR5, SLCO3A1, MIR4638, RIOK2, GTF3C2-AS2, RPS25P3, TMEM45A, RRP7A, ASXL2, SLAMF7, AC068389.2, FAM199X, ENSG00000215158, NIPAL2, NMUR1, FKBP2, PRPF40A,
RIPK1, SLC31A1, NLRC4, SOWAHC, HNRNPUL2, LINC02331, ZNF724, PACS2, TRIM16L, MIR338, PRKAA1, ZNF426, ENSG00000274269, ENSG00000258376, DNAH9, AC021016.3, SIMC1, ENSG00000283299, E2F7, TMSB4X, ZNF711, MRO, NEGR1, INO80E, HCAR1,
RAD51B, ADAMTSL4, UBN1, AC055717.2, EIF4A3, AVL9, ENSG00000223349, PPM1N, GHDC, ENSG00000277922, ENSG00000233483, AC020978.5, AC027644.3, BET1L, IGSF8, PVR, ENSG00000279430, PSMC3IP, LOC124901990, HID1, MACROH2A1, THBS4-AS1, PBDC1, CST4, AC087388.1,
EIF2AK4, UPF2, FAM131C, DNAJB13, CACUL1, NEURL2, SLC26A2, CDH23, TRIT1, PCNT, HSD17B6, ATF7, TMEM132A, GDAP2, CROCC, C1orf216, ENC1, RPL30P12, FAM133B, AP000233.2, TARM1, CDK2, DUSP6, TBP, PLOD1,
PRPF4, ENSG00000229539, ENSG00000230658, H2AC17, PAM, RAB27A, ST7L, AL662791.1, ENSG00000245768, AC098934.4, AP003174.1, ENSG00000264920, ZNF385D, RNU6-952P, SEC24D, MARK2, KRTAP4-12, LINC02243, TBC1D1, NT5DC3, AC117383.1, ENSG00000278428, AC090630.1, PAPOLG, KIF2A,
ZNF143-AS1, LINC01227, KLHDC1, ZNF254, IFT46, ARHGEF39, GUCY2D, ENSG00000267239, SLF2, VAT1L, PQBP1, ADHFE1, CACNA2D4, HGSNAT, AL121890.5, ADAM15, KMT2B, ENSG00000214106, FEN1, ENSG00000242791, C11orf58, AC009120.5, IL19, RTN4IP1, SPC25,
ENSG00000244627, PPP1R3G, RNU6ATAC32P, TET3, ENSG00000226522, THOC2, ZNF674-AS1, SPECC1L, ENSG00000255339, ENSG00000174403, TCTN2, GABRE, THAP10, ZHX3, IL4I1, HIPK2, ENSG00000270316, TOP2A, FAM78A, IRF2, ENSG00000256377, MAP3K12, GLCCI1, ENSG00000241622, CCNL1,
TNFAIP1, STAC3, MCRIP2, MDFI, ENSG00000197445, MIR4664, ENSG00000235734, RBMS3, AC087749.2, SP2, PPP2R3B, DNAJC1, CHCHD6, ZNF804A, RND2, IRS2, ZNF433, ZNF484, EYA3, TUBB8P1, ENSG00000270317, DDR1, AC005972.1, MARCKS, CASP9,
CPT1C, ZNF385A, CACNB2, ZNF282, LINC01730, ATXN7L2, RN7SL50P, TUFT1, KCNK2, DPP3, TWNK, KCNJ5-AS1, NT5DC2, GPX8, STXBP2, CCNB3, ENSG00000280247, GPATCH2, BCRP2, ENSG00000258503, CCT6P3, PI4K2B, CSRNP1, MTND4P24, ENSG00000230216,
ENSG00000280311, CYP27C1, PKN2, LOC101927708, DCUN1D3, C9orf85, RAB8B, POU5F1P4, ENSG00000261130, AP1M1, MYBPC1, IQGAP3, BRCA1, BCAN-AS2, AP003068.3, ENSG00000255872, ASCL2, BBS4, CXorf66, ENSG00000248807, AP001107.2, CCDC124, DHRS12, KANSL3, RNU4-51P,
TAMALIN, APOBEC3D, RPS9, SCML2, ENSG00000212978, ASPNAT, SLC9A7P1, LSM2, LINC03146, PDSS2, ETV5, STX16-NPEPL1, ENSG00000231232, FHOD1, RBSN, ENSG00000277129, ZNF320, HIF1AN, ENSG00000254762, SLC39A1, ZNF572, NIPA2, PHYKPL, PPP1R9A, GSPT2,
FMR1, RARB, AC132872.2, C9orf78, ZNF778, H2BC17, CIMIP5, OTUD3, LOC105373974, DSE, MSN, RERE, TNIP3, ENSG00000235910, ITCH, ENSG00000242142, CCDC144CP, AC073896.3, ENSG00000261793, TTC39C, AL121760.1, CPAP, SLIT2, TRIM62, SIX2,
GNL1, PABPC4L, ENSG00000260669, ARHGAP30, NQO1-DT, CEP19, H3C10, AC005908.2, PCOTH, ACSL3, HOXB5, KCNA2, TOMM70, ENSG00000063587, TBC1D2, TTC19, SNN, DNAAF19, SF3B3, LINC01511, ADAM23, SSC5D, TC2N, ENSG00000267676, TYW5,
RORA-AS2, NDFIP2-AS1, AL034548.1, SLC5A3, DHX37, RRBP1, ENSG00000257767, AL136301.1, RN7SKP276, OSGEPL1, TMEM41A, LINC00933, MRPS10, ENSG00000255864, ITGA5, NHLRC4, DCTN3, BCL11B, PTP4A1, BHLHE23, AL663074.1, ZNF696, FBF1, RPS15, NPW,
PRKAG1, ENSG00000254699, PPP3CA, MIR3935, AC011676.1, RNU6-992P, TSPAN32, LMAN2L, AL646090.1, ENSG00000232022, LINC02901, ZNF563, FSCN1, ENSG00000267001, NDUFA6-DT, DHRS11, ERMP1, BID, WWP1-AS1, AC002456.1, ZNHIT1, ENSG00000283321, ENSG00000280046, VRK2, LRIF1,
AC004054.1, NPPB, SH2B1, BNIP3P37, SEC63, RUFY3, CYP1D1P, STX2, MRPL22, ANKRD12, CYSLTR2, PSAT1, ENSG00000273571, Z97653.1, MTCYBP6, LIX1, CIBAR1, GPR199P, CHST14, HEMK1, HERC5, MTERF2, DMAC2L, ENSG00000233860, SNRNP40,
LOC124902108, P3H2-AS1, NLRP2, HADH, HLCS, ARL13B, NUDT12, ZNF181, OAF, RNF6, E2F2, F13A1, ERAL1, GGCTP1, FAM120C, MRPS26, ENSG00000279036, ENSG00000233695, ADAM32, C15orf61, TRIM32, ATR, ENSG00000250099, ABCA3, AP000347.2,
GSDMC, ENSG00000280022, TCF20, TAF9, LINC00921, SEC14L2, AC087633.1, KIAA0040, PCBP2, GLI2, TRMT10C, PPFIBP1, IL6, ENSG00000269304, ARPC3, SLC20A1, RILPL2, ADPRM, ABCA17P, KEAP1, MTERF1, C3orf38, ENSG00000234961, LGALS8, B4GALT4,
TLCD3B, DOCK11, BASP1, ENSG00000274760, RNU6-1, MSL3, SLC35B3, LOC124902477, DHCR7, PDP1, UCHL1, DENND10, ALG3, ENSG00000253917, CCNO, LOC100420226, AC002091.1, GCC2, ZNF7, FDPS, SINHCAF, PSMC1, HLF, GINS1, CDK1,
RAD51, ENSG00000214111, RNU6-411P, GALNT10, SERINC1, GOLGA7B, ENSG00000247317, SWT1, PSMD10, FKTN-AS1, HAS3, PTMAP5, PSMC5, MAPK8IP3, YIPF1, ENSG00000249743, LINC01435, ACP2, NCAPH, ZNF100, PCGF6, PRKCA, AC013731.1, ENSG00000240777, UROS,
SLC9A9, PSG6, LAMP5-AS1, HYAL1, MIR5197, ACOX3, TRIM9, BAMBI, SULT1C2, ARTN, GRINA, AL359317.1, NPDC1, ANAPC11, CEP70, CRYBA2, CCDC150, NPM3, MID2, KMO, H1-0, ENSG00000218483, ALG1, LOC105375610, GALNT14,
LINC01910, RMDN3, MED31, ENHO, CDC16, GABARAP, AL133304.2, ENSG00000235888, ENSG00000264031, RNASE3, PRELID3A, SLC25A48, LOC124904695, TSPO, RNF31, NASP, TBC1D15, ENSG00000271980, VCF2, ENSG00000263237, SMARCA5, PCDHA1, LINC01531, DMBX1, IFIT1,
UBXN6, ARL3, MAPK13, CADM2, CCDC25, ENSG00000247324, CCDC71L, AC117394.2, SCARA3, AC003092.1, ENSG00000235944, AC021242.3, TMEM255A, ENSG00000263082, AC008738.1, GNPTG, SHOX2, TENT4B, PMF1-BGLAP, GPR85, AL356652.1, AC027682.6, ENSG00000269243, RPL13AP20, LAMA2,
ENSG00000255965, RPL34, C2CD4A, PHF24, MLLT11, ENSG00000180385, ENSG00000261147, ZFP64, LARP1BP2, APAF1, OTULIN-DT, MRPL27, ZBED8, H2BC9, MFF-DT, AL137009.1, ZNF628, GPR3, DMKN, ENAH, PRPF38A, SCN1A, FOXL2NB, AC105137.2, ENSG00000257342
